Organism: Mus musculus
Source: miEAA, miRTarBase mature

microRNAs (17):
mmu-miR-155-5p, mmu-miR-1a-3p, mmu-miR-297b-3p, mmu-miR-300-3p, mmu-miR-329-3p, mmu-miR-340-5p, mmu-miR-342-3p, mmu-miR-362-3p, mmu-miR-425-5p, mmu-miR-466a-3p, mmu-miR-466d-3p, mmu-miR-466e-3p, mmu-miR-466f-3p, mmu-miR-466i-3p, mmu-miR-466m-3p, mmu-miR-466o-3p, mmu-miR-467g

microRNA set: Mef2a
